amelogenesis imperfecta type 4
Xenopus laevis, Alliance of Genome Resources disease annotations

An amelogenesis imperfecta which can has material basis in mutation in the DLX3 gene.

Identifier: DOID:0110053
Synonyms: AI4; AIHHT; Amelogenesis Imperfecta, Hypomaturation-Hypoplastic Type, with Taurodontism; amelogenesis imperfecta type IV; HYPOMATURATION-HYPOPLASTIC AMELOGENESIS IMPERFECTA WITH TAURODONTISM
Parent terms: is a autosomal dominant disease; is a amelogenesis imperfecta
Evidence codes: IEA electronic annotation

Associated genes (2):
- dlx3.S (distal-less homeobox 3 S homeolog): implicated via orthology, IEA based on DLX3 (Hsa)
- dlx3.L (distal-less homeobox 3 L homeolog): implicated via orthology, IEA based on DLX3 (Hsa)
